microRNA set: cellular response to virus (GO:0098586)
Species: Homo sapiens
Database: miEAA, GO Annotations indirect mature

microRNAs (889):
hsa-miR-6504-3p, hsa-miR-374a-3p, hsa-miR-211-5p, hsa-miR-124-5p, hsa-miR-153-3p, hsa-miR-939-5p, hsa-miR-5187-5p, hsa-miR-3176, hsa-miR-6826-3p, hsa-miR-495-3p, hsa-miR-4450, hsa-miR-636, hsa-miR-650, hsa-miR-103a-3p, hsa-miR-548at-5p, hsa-miR-615-3p, hsa-miR-302e, hsa-miR-548ae-5p, hsa-miR-196a-3p, hsa-miR-204-3p, hsa-miR-3927-3p, hsa-miR-548am-3p, hsa-miR-449b-5p, hsa-miR-7107-5p, hsa-miR-8063,
hsa-miR-197-5p, hsa-miR-4647, hsa-miR-4639-3p, hsa-miR-506-3p, hsa-miR-1303, hsa-miR-3191-5p, hsa-miR-2276-5p, hsa-miR-513a-5p, hsa-miR-3652, hsa-miR-618, hsa-miR-301a-3p, hsa-miR-1278, hsa-miR-1910-5p, hsa-miR-487a-5p, hsa-miR-6129, hsa-miR-320d, hsa-miR-6832-3p, hsa-miR-642a-5p, hsa-miR-3154, hsa-miR-6890-5p, hsa-miR-3690, hsa-miR-548e-5p, hsa-miR-651-5p, hsa-miR-4726-5p, hsa-miR-4304,
hsa-miR-509-5p, hsa-miR-33a-5p, hsa-miR-6130, hsa-miR-519d-3p, hsa-miR-1343-5p, hsa-miR-199a-5p, hsa-miR-520b-3p, hsa-miR-17-5p, hsa-miR-4667-5p, hsa-miR-367-5p, hsa-miR-548d-3p, hsa-miR-3198, hsa-miR-138-5p, hsa-miR-501-5p, hsa-miR-3926, hsa-miR-15a-5p, hsa-miR-4753-3p, hsa-miR-4650-3p, hsa-miR-548j-3p, hsa-miR-181b-5p, hsa-miR-4464, hsa-miR-548z, hsa-miR-939-3p, hsa-miR-6508-5p, hsa-miR-6841-5p,
hsa-miR-5191, hsa-miR-323b-5p, hsa-miR-1250-3p, hsa-miR-6831-5p, hsa-miR-764, hsa-miR-485-5p, hsa-miR-6851-5p, hsa-let-7a-5p, hsa-let-7g-3p, hsa-miR-4252, hsa-miR-7-2-3p, hsa-miR-4524b-5p, hsa-miR-5006-3p, hsa-miR-302c-3p, hsa-miR-514b-5p, hsa-miR-504-3p, hsa-miR-4457, hsa-miR-6893-3p, hsa-miR-1208, hsa-miR-6080, hsa-miR-374a-5p, hsa-miR-1911-5p, hsa-miR-548bb-3p, hsa-let-7f-5p, hsa-miR-520e-3p,
hsa-miR-433-5p, hsa-miR-6729-5p, hsa-miR-449c-5p, hsa-miR-143-3p, hsa-miR-6848-3p, hsa-miR-371b-5p, hsa-miR-150-5p, hsa-miR-6740-5p, hsa-miR-1226-3p, hsa-miR-5193, hsa-miR-766-3p, hsa-miR-1322, hsa-miR-181a-5p, hsa-miR-219a-2-3p, hsa-let-7b-5p, hsa-miR-3187-5p, hsa-miR-205-5p, hsa-miR-548d-5p, hsa-miR-6835-3p, hsa-miR-6875-3p, hsa-miR-4662b, hsa-miR-183-5p, hsa-miR-4700-5p, hsa-miR-29b-2-5p, hsa-miR-503-5p,
hsa-miR-6794-3p, hsa-miR-138-1-3p, hsa-miR-3121-3p, hsa-miR-3662, hsa-miR-1915-3p, hsa-miR-603, hsa-miR-548k, hsa-miR-101-3p, hsa-miR-548l, hsa-miR-30c-5p, hsa-miR-149-3p, hsa-miR-4434, hsa-miR-454-3p, hsa-miR-324-3p, hsa-miR-4774-3p, hsa-miR-548ap-3p, hsa-miR-3617-5p, hsa-miR-4482-3p, hsa-miR-4454, hsa-miR-568, hsa-miR-573, hsa-miR-93-5p, hsa-miR-3144-5p, hsa-miR-301b-3p, hsa-miR-510-5p,
hsa-miR-373-5p, hsa-miR-6820-5p, hsa-miR-4772-3p, hsa-miR-4538, hsa-miR-5186, hsa-miR-1183, hsa-miR-4763-3p, hsa-miR-6501-5p, hsa-miR-1307-3p, hsa-miR-3183, hsa-let-7c-5p, hsa-miR-1343-3p, hsa-miR-4691-5p, hsa-miR-6843-3p, hsa-miR-4795-5p, hsa-miR-643, hsa-miR-744-3p, hsa-miR-4427, hsa-miR-1258, hsa-miR-199b-5p, hsa-miR-4723-3p, hsa-miR-665, hsa-miR-6773-3p, hsa-miR-3064-3p, hsa-miR-181d-5p,
hsa-miR-4683, hsa-miR-361-5p, hsa-miR-155-5p, hsa-miR-646, hsa-miR-585-5p, hsa-miR-8066, hsa-miR-1297, hsa-miR-124-3p, hsa-miR-548ad-5p, hsa-miR-548c-3p, hsa-miR-5004-3p, hsa-miR-7156-5p, hsa-miR-6792-3p, hsa-miR-3616-3p, hsa-miR-5588-3p, hsa-miR-3978, hsa-miR-5585-5p, hsa-miR-548av-5p, hsa-miR-410-3p, hsa-miR-548m, hsa-miR-520g-3p, hsa-miR-3665, hsa-miR-4496, hsa-miR-185-5p, hsa-miR-6726-5p,
hsa-miR-196b-5p, hsa-miR-4755-3p, hsa-miR-6838-5p, hsa-miR-7704, hsa-miR-409-3p, hsa-miR-593-3p, hsa-miR-6759-3p, hsa-miR-1234-3p, hsa-miR-516a-5p, hsa-miR-8082, hsa-miR-4786-5p, hsa-miR-4533, hsa-miR-3074-3p, hsa-miR-5089-3p, hsa-miR-3689d, hsa-miR-629-3p, hsa-miR-192-5p, hsa-miR-516b-3p, hsa-miR-4254, hsa-miR-203a-3p, hsa-miR-18b-5p, hsa-miR-654-3p, hsa-miR-4758-5p, hsa-miR-4684-5p, hsa-miR-224-3p,
hsa-miR-4262, hsa-miR-548h-3p, hsa-miR-7113-3p, hsa-miR-6825-5p, hsa-miR-4470, hsa-miR-6730-5p, hsa-miR-5571-5p, hsa-miR-3921, hsa-miR-25-3p, hsa-miR-548aj-3p, hsa-miR-4266, hsa-miR-7847-3p, hsa-miR-4524a-3p, hsa-miR-1321, hsa-miR-452-3p, hsa-miR-3065-5p, hsa-miR-6849-3p, hsa-miR-520c-3p, hsa-miR-520h, hsa-miR-381-5p, hsa-miR-4722-5p, hsa-miR-371a-5p, hsa-miR-142-3p, hsa-miR-4261, hsa-miR-6512-5p,
hsa-miR-10a-5p, hsa-miR-7844-5p, hsa-miR-616-5p, hsa-miR-3128, hsa-miR-4676-5p, hsa-miR-8077, hsa-miR-24-3p, hsa-miR-3124-3p, hsa-miR-5088-3p, hsa-miR-487b-5p, hsa-miR-34a-5p, hsa-miR-4282, hsa-miR-6858-3p, hsa-miR-548au-5p, hsa-miR-202-5p, hsa-miR-6768-3p, hsa-miR-5700, hsa-miR-548ap-5p, hsa-miR-4516, hsa-miR-3922-3p, hsa-miR-3192-5p, hsa-miR-620, hsa-miR-199a-3p, hsa-miR-4649-3p, hsa-miR-513c-5p,
hsa-miR-4300, hsa-miR-503-3p, hsa-miR-20a-5p, hsa-miR-29b-3p, hsa-miR-410-5p, hsa-miR-4280, hsa-miR-590-3p, hsa-miR-548az-3p, hsa-miR-4440, hsa-miR-769-5p, hsa-miR-3173-3p, hsa-miR-130a-3p, hsa-miR-484, hsa-miR-607, hsa-miR-491-5p, hsa-miR-519c-3p, hsa-miR-2467-3p, hsa-miR-1231, hsa-miR-5680, hsa-miR-6785-5p, hsa-miR-4677-3p, hsa-miR-505-3p, hsa-miR-4499, hsa-miR-512-3p, hsa-miR-2392,
hsa-miR-7977, hsa-miR-3940-5p, hsa-miR-1273h-3p, hsa-miR-4294, hsa-miR-1255b-5p, hsa-miR-4272, hsa-miR-4728-5p, hsa-miR-4701-5p, hsa-miR-146a-3p, hsa-miR-195-5p, hsa-miR-632, hsa-miR-4295, hsa-miR-548ac, hsa-miR-130b-3p, hsa-miR-4257, hsa-miR-324-5p, hsa-miR-421, hsa-miR-4430, hsa-miR-5703, hsa-miR-140-5p, hsa-miR-548e-3p, hsa-miR-30a-5p, hsa-miR-760, hsa-miR-548t-3p, hsa-miR-92a-3p,
hsa-miR-6887-3p, hsa-miR-4507, hsa-miR-624-5p, hsa-miR-3612, hsa-miR-302a-5p, hsa-miR-222-3p, hsa-miR-4426, hsa-miR-548o-5p, hsa-miR-6499-3p, hsa-miR-548n, hsa-miR-4314, hsa-miR-6892-3p, hsa-miR-3163, hsa-miR-3976, hsa-miR-4736, hsa-miR-4649-5p, hsa-miR-548p, hsa-miR-302d-3p, hsa-miR-141-3p, hsa-miR-4708-5p, hsa-miR-550a-3p, hsa-miR-302b-3p, hsa-miR-4797-5p, hsa-miR-370-3p, hsa-miR-6749-3p,
hsa-miR-4500, hsa-miR-5693, hsa-miR-219b-3p, hsa-miR-548ah-5p, hsa-miR-3668, hsa-miR-4799-5p, hsa-miR-4999-3p, hsa-miR-30e-5p, hsa-miR-3915, hsa-miR-6890-3p, hsa-miR-1224-5p, hsa-miR-100-5p, hsa-miR-558, hsa-miR-27a-3p, hsa-miR-1200, hsa-miR-210-3p, hsa-miR-448, hsa-miR-372-3p, hsa-miR-3137, hsa-miR-181a-2-3p, hsa-miR-6090, hsa-miR-141-5p, hsa-miR-4531, hsa-miR-6776-3p, hsa-miR-504-5p,
hsa-miR-92a-1-5p, hsa-miR-3074-5p, hsa-miR-23a-3p, hsa-miR-8065, hsa-miR-575, hsa-miR-1185-5p, hsa-miR-548ar-5p, hsa-miR-6763-5p, hsa-miR-4748, hsa-miR-200a-3p, hsa-miR-1257, hsa-miR-548az-5p, hsa-miR-151a-3p, hsa-miR-4646-5p, hsa-miR-31-5p, hsa-miR-1289, hsa-miR-6809-3p, hsa-miR-1539, hsa-miR-3922-5p, hsa-miR-4524b-3p, hsa-miR-548a-5p, hsa-miR-215-3p, hsa-miR-940, hsa-let-7d-5p, hsa-miR-95-5p,
hsa-miR-483-5p, hsa-miR-107, hsa-miR-2115-3p, hsa-miR-4512, hsa-miR-187-5p, hsa-miR-1207-5p, hsa-miR-217-5p, hsa-miR-519a-3p, hsa-miR-582-5p, hsa-miR-32-5p, hsa-miR-8055, hsa-miR-4749-3p, hsa-miR-335-5p, hsa-miR-6512-3p, hsa-miR-6505-5p, hsa-miR-4287, hsa-miR-548ak, hsa-miR-3166, hsa-miR-320a-3p, hsa-miR-6827-5p, hsa-miR-513a-3p, hsa-miR-877-3p, hsa-miR-655-5p, hsa-miR-3140-5p, hsa-miR-6818-3p,
hsa-miR-6885-3p, hsa-miR-1-3p, hsa-miR-146b-5p, hsa-miR-623, hsa-miR-191-3p, hsa-miR-4429, hsa-miR-1304-5p, hsa-miR-509-3-5p, hsa-miR-6839-3p, hsa-miR-4309, hsa-miR-559, hsa-miR-6755-5p, hsa-miR-500b-5p, hsa-miR-5089-5p, hsa-miR-4653-5p, hsa-miR-4481, hsa-miR-221-3p, hsa-miR-193b-5p, hsa-miR-6769b-3p, hsa-miR-301b-5p, hsa-miR-148a-3p, hsa-miR-125a-3p, hsa-miR-365b-3p, hsa-miR-7111-3p, hsa-miR-3666,
hsa-miR-5094, hsa-miR-3672, hsa-miR-1270, hsa-miR-4781-3p, hsa-miR-619-5p, hsa-miR-299-5p, hsa-miR-302a-3p, hsa-miR-935, hsa-miR-600, hsa-miR-7703, hsa-miR-6741-3p, hsa-miR-19b-3p, hsa-miR-520d-3p, hsa-miR-4659a-3p, hsa-miR-6804-5p, hsa-miR-4438, hsa-miR-3529-5p, hsa-miR-6771-3p, hsa-miR-6514-5p, hsa-miR-424-3p, hsa-miR-3616-5p, hsa-miR-4279, hsa-miR-3150a-3p, hsa-miR-1244, hsa-miR-4693-3p,
hsa-miR-4753-5p, hsa-miR-18a-5p, hsa-miR-494-5p, hsa-miR-224-5p, hsa-miR-889-3p, hsa-miR-3164, hsa-miR-4704-3p, hsa-miR-143-5p, hsa-miR-7-5p, hsa-miR-128-3p, hsa-miR-548ab, hsa-miR-210-5p, hsa-miR-3187-3p, hsa-miR-4534, hsa-miR-129-5p, hsa-miR-4638-5p, hsa-miR-338-3p, hsa-miR-214-3p, hsa-miR-10b-5p, hsa-miR-5591-5p, hsa-miR-6859-5p, hsa-miR-7159-3p, hsa-miR-548ad-3p, hsa-miR-1247-3p, hsa-miR-548aa,
hsa-miR-4325, hsa-miR-3605-5p, hsa-miR-190a-3p, hsa-miR-379-5p, hsa-miR-5698, hsa-miR-346, hsa-miR-6506-5p, hsa-miR-1237-3p, hsa-miR-3910, hsa-miR-497-3p, hsa-miR-148b-3p, hsa-miR-4771, hsa-miR-21-5p, hsa-miR-518a-5p, hsa-miR-519b-3p, hsa-miR-1255b-2-3p, hsa-miR-3115, hsa-miR-429, hsa-miR-4775, hsa-miR-505-5p, hsa-miR-4735-5p, hsa-miR-30b-5p, hsa-miR-130b-5p, hsa-miR-579-3p, hsa-miR-4776-3p,
hsa-miR-548j-5p, hsa-miR-4267, hsa-miR-3606-3p, hsa-miR-3182, hsa-miR-193a-5p, hsa-miR-4680-5p, hsa-miR-4662a-5p, hsa-miR-6516-5p, hsa-miR-320c, hsa-miR-34b-3p, hsa-miR-142-5p, hsa-miR-1283, hsa-miR-145-5p, hsa-miR-5696, hsa-miR-548s, hsa-miR-548ay-5p, hsa-miR-29c-3p, hsa-miR-1238-5p, hsa-miR-335-3p, hsa-miR-1236-3p, hsa-miR-651-3p, hsa-miR-6511a-5p, hsa-miR-362-5p, hsa-miR-196a-5p, hsa-miR-4284,
hsa-let-7e-5p, hsa-miR-522-3p, hsa-miR-548x-3p, hsa-miR-4739, hsa-miR-6774-5p, hsa-miR-6510-3p, hsa-miR-186-5p, hsa-miR-6127, hsa-miR-425-5p, hsa-miR-136-5p, hsa-miR-6502-3p, hsa-miR-8067, hsa-miR-6876-3p, hsa-miR-6807-5p, hsa-miR-6513-3p, hsa-miR-449a, hsa-miR-152-3p, hsa-miR-7151-5p, hsa-miR-629-5p, hsa-miR-8485, hsa-miR-3943, hsa-miR-223-3p, hsa-miR-6508-3p, hsa-miR-765, hsa-miR-4732-5p,
hsa-miR-6088, hsa-miR-548f-3p, hsa-miR-497-5p, hsa-miR-642b-5p, hsa-miR-877-5p, hsa-miR-6086, hsa-miR-4639-5p, hsa-miR-16-5p, hsa-miR-23b-3p, hsa-miR-513b-5p, hsa-miR-3916, hsa-miR-5688, hsa-miR-1976, hsa-miR-548y, hsa-miR-5590-5p, hsa-miR-6876-5p, hsa-miR-3133, hsa-miR-1827, hsa-miR-19a-3p, hsa-miR-6781-3p, hsa-miR-122b-5p, hsa-miR-3190-5p, hsa-miR-6507-5p, hsa-miR-106a-5p, hsa-let-7i-5p,
hsa-miR-4469, hsa-miR-204-5p, hsa-miR-4418, hsa-miR-377-3p, hsa-miR-6755-3p, hsa-miR-20b-5p, hsa-let-7g-5p, hsa-miR-520a-3p, hsa-miR-548i, hsa-miR-1255a, hsa-miR-373-3p, hsa-miR-181c-5p, hsa-miR-615-5p, hsa-miR-4640-5p, hsa-miR-3609, hsa-miR-4524a-5p, hsa-miR-548c-5p, hsa-miR-6720-5p, hsa-miR-3658, hsa-miR-127-5p, hsa-miR-5681b, hsa-miR-6853-5p, hsa-miR-8089, hsa-miR-3671, hsa-miR-4433b-3p,
hsa-miR-494-3p, hsa-miR-215-5p, hsa-miR-4737, hsa-miR-424-5p, hsa-miR-641, hsa-miR-338-5p, hsa-miR-4685-3p, hsa-miR-22-3p, hsa-miR-106b-5p, hsa-miR-3116, hsa-miR-4689, hsa-miR-26a-5p, hsa-miR-5585-3p, hsa-miR-5187-3p, hsa-miR-4522, hsa-miR-2115-5p, hsa-miR-4307, hsa-miR-1267, hsa-miR-375-3p, hsa-miR-99a-5p, hsa-miR-6867-5p, hsa-miR-664b-3p, hsa-miR-4756-3p, hsa-miR-2117, hsa-miR-125b-5p,
hsa-miR-6857-5p, hsa-miR-548t-5p, hsa-miR-527, hsa-miR-133a-3p, hsa-miR-4712-3p, hsa-miR-3127-3p, hsa-miR-4659b-3p, hsa-miR-6882-5p, hsa-miR-548aq-5p, hsa-miR-1304-3p, hsa-miR-4423-5p, hsa-miR-4738-3p, hsa-miR-1252-5p, hsa-miR-548av-3p, hsa-miR-539-3p, hsa-miR-7-1-3p, hsa-miR-6133, hsa-miR-29a-3p, hsa-miR-6891-5p, hsa-miR-626, hsa-miR-149-5p, hsa-miR-5190, hsa-miR-890, hsa-miR-218-5p, hsa-miR-4679,
hsa-miR-6764-5p, hsa-miR-3674, hsa-miR-455-3p, hsa-miR-1225-3p, hsa-miR-363-3p, hsa-miR-4453, hsa-miR-4697-3p, hsa-miR-92b-3p, hsa-miR-125a-5p, hsa-miR-6798-3p, hsa-miR-455-5p, hsa-miR-4288, hsa-miR-301a-5p, hsa-miR-513c-3p, hsa-miR-337-3p, hsa-miR-139-5p, hsa-miR-6783-3p, hsa-miR-193b-3p, hsa-miR-365a-3p, hsa-miR-6820-3p, hsa-miR-1285-3p, hsa-miR-127-3p, hsa-miR-5589-5p, hsa-miR-4476, hsa-miR-7150,
hsa-miR-4320, hsa-miR-296-3p, hsa-miR-146a-5p, hsa-miR-6808-5p, hsa-miR-4537, hsa-miR-548a-3p, hsa-miR-653-3p, hsa-miR-4695-5p, hsa-miR-4666a-5p, hsa-miR-4755-5p, hsa-miR-1277-3p, hsa-miR-6827-3p, hsa-miR-1228-5p, hsa-miR-6083, hsa-miR-4715-3p, hsa-miR-4273, hsa-miR-485-3p, hsa-miR-122-5p, hsa-miR-34b-5p, hsa-miR-7152-5p, hsa-miR-3175, hsa-miR-548aw, hsa-miR-659-3p, hsa-miR-548am-5p, hsa-miR-133b,
hsa-miR-433-3p, hsa-miR-1227-3p, hsa-miR-4703-3p, hsa-miR-2682-3p, hsa-miR-98-5p, hsa-miR-5582-3p, hsa-miR-548h-5p, hsa-miR-6879-3p, hsa-miR-3125, hsa-miR-6858-5p, hsa-miR-660-3p, hsa-miR-4487, hsa-miR-411-5p, hsa-miR-668-3p, hsa-miR-1296-5p, hsa-miR-6847-5p, hsa-miR-767-5p, hsa-miR-4770, hsa-miR-4510, hsa-miR-548aq-3p, hsa-miR-4745-5p, hsa-miR-612, hsa-miR-205-3p, hsa-miR-6806-5p, hsa-miR-4768-5p,
hsa-miR-3613-3p, hsa-miR-1265, hsa-miR-331-3p, hsa-miR-873-3p, hsa-miR-3714, hsa-miR-1277-5p, hsa-miR-30d-5p, hsa-miR-6756-3p, hsa-miR-7151-3p, hsa-miR-6867-3p, hsa-miR-200c-5p, hsa-miR-3162-3p, hsa-miR-3934-5p, hsa-miR-5690, hsa-miR-372-5p, hsa-miR-545-3p, hsa-miR-1266-3p, hsa-miR-526b-3p, hsa-miR-4698, hsa-miR-3135b, hsa-miR-1323, hsa-miR-6753-5p, hsa-miR-5692a, hsa-miR-216a-5p, hsa-miR-6860,
hsa-miR-34c-5p, hsa-miR-920, hsa-miR-548as-3p, hsa-miR-342-3p, hsa-miR-6807-3p, hsa-miR-4762-5p, hsa-miR-186-3p, hsa-miR-5189-5p, hsa-miR-7162-5p, hsa-miR-625-3p, hsa-miR-298, hsa-miR-3152-5p, hsa-miR-548ar-3p, hsa-miR-26b-5p, hsa-miR-106b-3p, hsa-miR-9-5p, hsa-miR-4635, hsa-miR-548w, hsa-miR-4458, hsa-miR-381-3p, hsa-miR-3132, hsa-miR-6893-5p, hsa-miR-548bb-5p, hsa-miR-1306-5p, hsa-miR-5011-5p,
hsa-miR-548ae-3p, hsa-miR-635, hsa-miR-656-3p, hsa-miR-6760-3p, hsa-miR-4779, hsa-miR-3194-5p, hsa-miR-6895-3p, hsa-miR-1282, hsa-miR-4719, hsa-miR-153-5p, hsa-miR-548ah-3p, hsa-miR-498-5p, hsa-miR-5589-3p, hsa-miR-6864-3p, hsa-miR-6758-5p, hsa-miR-624-3p, hsa-miR-378a-3p, hsa-miR-4793-3p, hsa-miR-4716-5p, hsa-miR-4255, hsa-miR-377-5p, hsa-miR-367-3p, hsa-miR-3919, hsa-miR-423-3p, hsa-miR-6883-5p,
hsa-miR-543, hsa-miR-329-5p, hsa-miR-8054, hsa-miR-3120-5p, hsa-let-7c-3p, hsa-miR-300, hsa-miR-135a-5p, hsa-miR-2682-5p, hsa-miR-3123, hsa-miR-576-3p, hsa-miR-588, hsa-miR-6880-5p, hsa-miR-548b-5p, hsa-miR-596, hsa-miR-2681-5p, hsa-miR-548as-5p, hsa-miR-340-3p, hsa-miR-508-3p, hsa-miR-15b-5p, hsa-miR-4735-3p, hsa-miR-4275, hsa-miR-661, hsa-miR-378a-5p, hsa-miR-431-5p, hsa-miR-451a,
hsa-miR-4276, hsa-miR-6856-5p, hsa-miR-4724-5p, hsa-miR-589-3p, hsa-miR-4463, hsa-miR-302f, hsa-miR-216b-3p, hsa-miR-6757-3p, hsa-miR-516a-3p, hsa-miR-4756-5p, hsa-miR-1470, hsa-miR-6831-3p, hsa-miR-320b, hsa-miR-3664-5p, hsa-miR-6832-5p, hsa-miR-6833-3p, hsa-miR-7159-5p, hsa-miR-3679-5p, hsa-miR-6836-3p, hsa-miR-4680-3p, hsa-miR-1296-3p, hsa-miR-7113-5p, hsa-miR-891b, hsa-miR-4682, hsa-miR-197-3p,
hsa-miR-1468-3p, hsa-miR-4422, hsa-miR-6757-5p, hsa-miR-6720-3p, hsa-miR-4731-5p, hsa-miR-3678-3p, hsa-miR-4465, hsa-miR-106a-3p, hsa-miR-499b-5p, hsa-miR-6888-3p, hsa-miR-4435, hsa-miR-3160-3p, hsa-miR-1910-3p, hsa-miR-6815-3p
